BL7270 (NRBF2)
Homo sapiens, Harmonizome dataset NURSA Protein Complexes

Set type: protein complex
Association: protein-protein complex associations by identification of protein in complex recovered using IP-MS
Measurement: protein complex by immuno-precipitation followed by mass spectrometry

Genes (127):
TEX15, PLA2G4A, ATG14, MRPS35, ALDOA, RCN1, PPIA, FHL3, TUBB4B, PGK1, RUVBL1, CCT3, ACTG2, PTBP1, TUBB7P, AFMID, ABCA13, LRR1, HNRNPK, MYH9, ZBTB10, PIK3C3, HSPA1B, API5, SYNGAP1,
TUBB, ACTG1, GCN1, CCT5, GTF2I, GAPDH, FUBP1, TUBB2A, IQGAP1, FASN, TUBA3E, TUBA1C, PRDX1, EEF1B2, YWHAE, PIK3R4, TUBB6, EEF1D, HSP90AB1, LMNA, CAD, FSCN1, UBE2E1, STAT2, RPL11,
PPA1, HNRNPU, PARK7, C7orf25, CCT7, STIP1, HELLS, YWHAG, ENO1, CCT8, EIF4A3, SMC4, YWHAB, ST13, UBA52, TKT, HSPA4, PCBP1, VCL, LRRC10, EEF2, APC, DDB1, SFPQ, IMPDH2,
EIF4H, HSPA8, ORC1, EEF1A1, FGFR1, PKM, PSAT1, EIF3B, FTH1, OSBPL3, PCNA, GARS1, HSPA2, EEF1A2, BECN1, ANXA1, FLNA, DDX17, SEPTIN2, TPI1, TRIM21, NDRG1, GPI, HSPA5, HSPA6,
SUGP1, PARP1, HSP90AA1, CDK3, TAGLN2, CYRIB, ANXA2, PPIB, LDHB, MAP4, UBA1, EZR, PRDX2, HSPA1L, LCP1, RAN, KHSRP, NRBF2, PCBP2, CAPZB, AXIN1, DHX15, ERP29, VIM, KPNB1,
HSP90B1, HSPB1
